Organism: Arabidopsis thaliana
Source: Plant Cistrome DAP-seq (O'Malley et al. 2016)
Assay: DAP-seq on native, methylated leaf genomic DNA
Peaks: 198
Target rule: peak summit from 1,000 bp upstream to 200 bp downstream of the gene start

Genes with a peak near their start (67):
RGXT2, PP2-A5, AT1G22570, UBQ10, AT1G65830, AT5G44585, AT2G18910, ACL, RNR1, AT4G37445, AT5G10780, PCK1, AT5G15845, BBX21, DPA, SPY, EIN4, AT3G13672, AT5G54720, GGT2, AT3G52950, AT1G72416, AT3G05975, AT1G51210, AT1G32910,
LHCB4.2, NAC2, ERF73, AT1G77670, AT1G02420, AT2G01023, AT4G21870, AT4G21880, PYL5, CYP705A18, CNGC12, AT2G04795, AT1G11700, AT1G51805, AT3G52941, AT5G41780, AT1G68568, AT3G41761, AT1G20890, CO, FLA9, AT5G35732, AT5G14910, AT1G24010, ERD15,
IDA, AT5G41774, AT3G13760, FK, CYP81F2, YSL1, Fes1B, AT1G10150, PLSP1, PAL3, AT4G29090, HSC70-1, SSI2, AT3G11530, AT2G47560, FTRA2, AT1G02890

Regulon: bHLH130 binding targets
Family: bHLH
GEO sample: GSM1925757
